Organism: Caenorhabditis elegans
Source: WormBase anatomy annotations

Genes expressed here (34):
- aqp-5 (AQuaPorin or aquaglyceroporin related): WBPaper00029039
- ceh-34 (Homeobox protein ceh-34): WBPaper00037049; WBPaper00060123 | enriched, WBPaper00061651
- ceh-45 (Homeobox domain-containing protein): WBPaper00060123 | enriched, WBPaper00061651
- cysl-1 (Cysteine synthase 1): WBPaper00040881 | enriched, WBPaper00061651
- dkf-1 (Serine/threonine-protein kinase dkf-1): WBPaper00027322
- dop-4 (Dopamine receptor 4): WBPaper00026646
- exc-7 (RRM domain-containing protein): WBPaper00058767 | enriched, WBPaper00061651
- flp-6 (QQDSEVEREMM): WBPaper00024197
- frpr-4 (G-protein coupled receptors family 1 profile domain-containing protein): WBPaper00048822
- frpr-7 (G-protein coupled receptors family 1 profile domain-containing protein): WBPaper00055565
- gfi-1 (ET module): WBPaper00033065
- glr-7 (GLutamate Receptor family (AMPA)): WBPaper00004567
- glr-8 (Ionotropic glutamate receptor L-glutamate and glycine-binding domain-containing protein): WBPaper00004567
- hlh-14 (Helix-loop-helix protein 14): WBPaper00039776
- ilys-5 (lysozyme): uncertain, WBPaper00049981
- lin-41 (Protein lin-41): WBPaper00061922
- nlp-3 (Neuropeptide-Like Protein): WBPaper00004975; WBPaper00056096 | enriched, WBPaper00061651
- npr-6 (G-protein coupled receptors family 1 profile domain-containing protein): WBPaper00055565
- odr-1 (guanylate cyclase): WBPaper00002839
- pdfr-1 (Calcitonin receptor-like protein 1): WBPaper00031656; WBPaper00060815
- ric-19 (Resistance to inhibitors of cholinesterase protein 19): WBPaper00004371
- rict-1 (RICTOR_N domain-containing protein;Rapamycin-insensitive companion of mTOR domain-containing protein): WBPaper00032966
- rig-3 (Neuronal immunoglobulin domain-containing protein rig-3): WBPaper00033047 | enriched, WBPaper00061651
- rig-6 (Contactin rig-6): WBPaper00041705
- srb-16 (Serpentine receptor class beta-16): WBPaper00051449 | uncertain, WBPaper00053510
- sri-18 (Serpentine Receptor, class T): WBPaper00053510
- tba-2 (Tubulin alpha-2 chain): WBPaper00001859
- tbx-2 (T-box protein 2): WBPaper00006381
- tmc-1 (Transmembrane channel-like protein 1): WBPaper00046467
- unc-17 (Vesicular acetylcholine transporter unc-17): WBPaper00045312; WBPaper00049020; WBPaper00060815
- unc-32 (V-type proton ATPase 116 kDa subunit a 1): WBPaper00002318
- unc-7 (Innexin;Innexin unc-7): WBPaper00047129
- unc-86 (Transcription factor unc-86): WBPaper00060123; WBPaper00060815 | enriched, WBPaper00061651
- unc-9 (Innexin;Innexin unc-9): WBPaper00034741

Genes expressed here: WBPaper00060123 (13):
- ceh-41 (Homeobox domain-containing protein)
- ceh-100 (Homeobox domain-containing protein)
- ceh-88 (Homeobox domain-containing protein)
- ceh-38 (Homeobox protein ceh-38;One cut domain family member)
- ceh-48 (One cut domain family member)
- ceh-39 (Homeobox protein ceh-39)
- ceh-58 (Homeobox domain-containing protein)
- ceh-44 (Homeobox protein cut-like ceh-44)
- ceh-89 (Homeodomain-only protein)
- ceh-21 (Homeobox protein ceh-21)
- ceh-74 (Homeobox domain-containing protein)
- ceh-30 (Homeobox protein ceh-30)
- ceh-82 (Homeobox domain-containing protein)

Genes expressed here: enriched, WBPaper00061651 (141):
- acl-14 (Phospholipid/glycerol acyltransferase domain-containing protein)
- acr-19 (AcetylCholine Receptor)
- AH9.6 (uncharacterized protein)
- avr-15 (Ig-like domain-containing protein;Neurotransmitter-gated ion-channel transmembrane domain-containing protein)
- B0228.7 (S-methyl-5'-thioadenosine phosphorylase)
- best-22 (Bestrophin homolog;Bestrophin homolog 22)
- C01C4.3 (Protein kinase domain-containing protein;Putative serine/threonine-protein kinase C01C4.3)
- C05G5.7 (uncharacterized protein)
- C10B5.3 (uncharacterized protein)
- C10E2.5 (Inner membrane protein)
- C11E4.8 (Neuropeptide-Like Protein;Organic solute transporter alpha-like protein;uncharacterized protein)
- C15H9.9 (Protein sleepless)
- C24A3.2 (Neuropeptide-like peptide 36)
- C26D10.6 (G protein)
- C34B4.3 (G_PROTEIN_RECEP_F1_2 domain-containing protein)
- C35D10.12 (Methyltransferase type 11 domain-containing protein)
- C54E4.4 (uncharacterized protein)
- cah-6 (Carbonic anhydrase)
- cal-5 (EF-hand domain-containing protein)
- ccb-1 (Guanylate kinase/L-type calcium channel beta subunit domain-containing protein)
- cla-1 (Protein clarinet)
- clec-258 (C-type lectin domain-containing protein)
- cmd-1 (Calmodulin;EF-hand domain-containing protein)
- cpg-19 (Chondroitin ProteoGlycan)
- cyn-17 (CYclophyliN)
- cyp-33C8 (CYtochrome P450 family)
- D1053.3 (Ras family protein)
- DH11.5 (C2 domain-containing protein)
- dhs-17 (Retinol dehydrogenase 14)
- dig-1 (Mesocentin)
- efn-2 (Ephrin RBD domain-containing protein)
- egl-47 (putative G-protein coupled receptor egl-47)
- eya-1 (Protein phosphatase eya-1)
- F08G5.3 (BMERB domain-containing protein;Mnd1 domain-containing protein)
- F13H10.1 (MADF domain-containing protein)
- F13H10.6 (Cysteine-rich transmembrane CYSTM domain-containing protein)
- F14B6.2 (Lactamase_B domain-containing protein)
- F15G9.5 (uncharacterized protein)
- F22B5.4 (Mitochondrial cytochrome c oxidase subunit VIa)
- F26F2.8 (Protein quiver)
- F28F5.4 (Uroporphyrinogen_deCOase domain-containing protein)
- F32B4.5 (KCTD8/12/16 H1 domain-containing protein)
- F38B6.2 (uncharacterized protein)
- F41C3.8 (MARVEL domain-containing protein)
- F48A9.2 (SH2 domain-containing protein)
- F49E11.2 (G-protein coupled receptors family 1 profile domain-containing protein)
- F55C10.5 (Protein phosphatase 1 regulatory subunit 14B)
- F56C9.8 (uncharacterized protein)
- F58E6.11 (uncharacterized protein)
- fbxl-1 (F-box/LRR-repeat protein fbxl-1)
- flp-15 (FMRF-Like Peptide)
- flp-21 (GLGPRPLRF-amide)
- flp-22 (SPSAKWMRF-amide 3)
- flp-5 (GAKFIRF-amide)
- frm-8 (FERM and PDZ domain-containing protein 4)
- gei-13 (Gex-3-interacting protein 13)
- glb-20 (GLOBIN domain-containing protein)
- glb-24 (Globin domain-containing protein)
- gpa-7 (Guanine nucleotide-binding protein alpha-7 subunit)
- gpc-2 (G protein gamma domain-containing protein)
- gst-5 (glutathione transferase;putative glutathione S-transferase 5)
- H23L24.1 (Phosphatidylinositol-glycan biosynthesis class X protein)
- hlb-1 (Liprin-beta homolog)
- hot-9 (Homolog of Odr-2 (Two))
- kin-36 (Protein kinase domain-containing protein)
- lag-1 (Suppressor of hairless protein homolog)
- lgc-1 (Neur_chan_LBD domain-containing protein)
- lgc-33 (Neurotransmitter-gated ion-channel ligand-binding domain-containing protein)
- lgc-5 (Neurotransmitter-gated ion-channel ligand-binding domain-containing protein)
- lgc-6 (Neurotransmitter-gated ion-channel ligand-binding domain-containing protein)
- lgc-7 (Ligand-Gated ion Channel)
- lgc-8 (Ligand-Gated ion Channel)
- lin-1 (ETS domain-containing protein)
- lin-15A (Protein lin-15A)
- lin-15B (Protein lin-15B)
- lntl-1 (LIN-24 (Twenty-four) Like)
- mapk-15 (Mitogen-activated protein kinase 15)
- mbk-2 (Dual specificity tyrosine-phosphorylation-regulated kinase mbk-2)
- mgl-1 (G-protein coupled receptors family 3 profile domain-containing protein;putative metabotropic glutamate receptor mgl-1)
- MTCE.7
- nab-1 (Neurabin-1)
- nas-7 (Zinc metalloproteinase nas-7)
- ncs-5 (EF-hand domain-containing protein)
- nex-1 (Annexin)
- nlp-10 (Neuropeptide-Like Protein)
- nmgp-1 (Neuronal Membrane GlycoProtein)
- nssp-38 (DUF7773 domain-containing protein)
- nssp-40 (Protein quiver)
- nssp-41 (MS Related Protein)
- nssp-66 (uncharacterized protein)
- nssp-83 (Neuropeptide-Like Protein)
- pag-3 (Zinc finger protein GFI1 homolog pag-3)
- pbo-1 (EF-hand domain-containing protein)
- pqn-73 (Prion-like-(Q/N-rich)-domain-bearing protein)
- pugs-6 (BPTI/Kunitz inhibitor domain-containing protein)
- R01H2.7 (Calsyntenin-1-like)
- R11G10.3 (Serpentine Receptor, class Z)
- R13H4.5 (F-box domain-containing protein)
- rab-3 (Ras-related protein Rab-3)
- rgs-7 (C2 domain-containing protein;RGS domain-containing protein;Regulator of G-protein signaling rgs-7)
- rpl-35 (Large ribosomal subunit protein uL29)
- snb-1 (Synaptobrevin-1)
- snt-3 (C2 domain-containing protein)
- T02E9.5 (uncharacterized protein)
- T19C3.3 (uncharacterized protein)
- T22F7.4 (DUF19 domain-containing protein)
- T23F2.3 (UPF0057 membrane protein T23F2.3)
- T23F2.5 (UPF0057 membrane protein T23F2.5)
- T25B2.2 (uncharacterized protein)
- T25F10.4 (Neur_chan_LBD domain-containing protein)
- T26C5.4 (uncharacterized protein)
- tag-120 (Transmembrane BAX inhibitor motif-containing protein 4)
- tag-196 (Cathepsin F)
- tag-322 (uncharacterized protein)
- tpa-1 (Protein kinase C-like 1)
- ttbk-7 (Protein kinase domain-containing protein)
- tts-2 (ncRNA)
- twk-13 (Potassium channel domain-containing protein)
- twk-3 (Potassium channel domain-containing protein)
- twk-43 (Potassium channel domain-containing protein)
- txt-13 (transcellular chaperone signaling (x)cross tissue)
- tyra-3 (G-protein coupled receptors family 1 profile domain-containing protein)
- unc-119 (Protein unc-119)
- unc-13 (Phorbol ester/diacylglycerol-binding protein unc-13;Protein kinase C)
- unc-80 (Protein unc-80)
- upp-1 (Uridine and thymidine phosphorylase)
- W04C9.8 (ncRNA)
- W05H12.1 (Activin_recp domain-containing protein)
- Y116A8B.4 (Ovule protein)
- Y116F11A.6 (CARD domain-containing protein)
- Y37D8A.16 (MARVEL domain-containing protein)
- Y43F8C.11 (G_PROTEIN_RECEP_F1_2 domain-containing protein)
- Y48C3A.5 (Serine-rich adhesin for platelets;uncharacterized protein)
- Y60A3A.21 (Conserved secreted protein)
- Y66D12A.24 (MARVEL domain-containing protein)
- Y72A10A.1 (F-box domain-containing protein;F-box/FBD/LRR-repeat protein;FBD domain-containing protein)
- Y9D1A.2 (pseudo)
- ZC449.5 (Proteoglycan 4)
- ZK1320.13 (Purkinje cell protein 4-like protein 1)
- ZK353.10 (Cell division protein FtsL)
- znf-474 (C2HC/C3H-type domain-containing protein)

Structure: I1R
Pharyngeal interneurons: ant sensory, input from RIP
Identifier: WBbt:0004745
Parent terms: is a I1 neuron
